Set: positive regulation of phosphatase activity
Species: Homo sapiens
Database: Harmonizome dataset GO Biological Process Annotations 2015
Description: Any process that increases the rate or frequency of phosphatase activity. Phosphatases catalyze the hydrolysis of phosphoric monoesters, releasing inorganic phosphate. (Gene Ontology, GO_0010922)
Link: http://amigo.geneontology.org/amigo/term/GO:0010922
Set type: biological process

Genes (21):
AGTR2, AKAP6, BMP2, CD300A, CHP2, GPLD1, IFNG, ITGA1, ITGA2, JAK2, MAGI2, MEF2C, NPNT, PDGFRB, PLEK, PPARGC1B, PPP1R15A, PTPA, RIPK3, SMAD3, VRK3
